Organism: Homo sapiens
Source: Human Phenotype Ontology gene annotations
Further genes annotated only to more specific terms: 365

Genes with this phenotype in their diseases (24):
- FANCE (FA complementation group E): Fanconi anemia (ORPHA:84, occasional)
- MAD2L2 (mitotic arrest deficient 2 like 2): Fanconi anemia (ORPHA:84, occasional)
- FANCM (FA complementation group M): Fanconi anemia (ORPHA:84, occasional)
- FANCF (FA complementation group F): Fanconi anemia (ORPHA:84, occasional)
- UBE2T (ubiquitin conjugating enzyme E2 T): Fanconi anemia (ORPHA:84, occasional)
- BRIP1 (BRCA1 interacting DNA helicase 1): Fanconi anemia (ORPHA:84, occasional)
- FANCD2 (FA complementation group D2): Fanconi anemia (ORPHA:84, occasional)
- FANCL (FA complementation group L): Fanconi anemia (ORPHA:84, occasional)
- WNT7A (Wnt family member 7A): Fuhrmann syndrome (OMIM:228930, frequent)
- BRCA2 (BRCA2 DNA repair associated): Fanconi anemia (ORPHA:84, occasional)
- FANCC (FA complementation group C): Fanconi anemia (ORPHA:84, occasional)
- FAAP100 (FA core complex associated protein 100): Fanconi anemia (ORPHA:84, occasional)
- FANCG (FA complementation group G): Fanconi anemia (ORPHA:84, occasional)
- FANCI (FA complementation group I): Fanconi anemia (ORPHA:84, occasional)
- RAD51 (RAD51 recombinase): Fanconi anemia (ORPHA:84, occasional)
- RAD51C (RAD51 paralog C): Fanconi anemia (ORPHA:84, occasional)
- SLX4 (SLX4 structure-specific endonuclease subunit): Fanconi anemia (ORPHA:84, occasional)
- FANCB (FA complementation group B): Fanconi anemia (ORPHA:84, occasional)
- PALB2 (partner and localizer of BRCA2): Fanconi anemia (ORPHA:84, occasional)
- ERCC4 (ERCC excision repair 4, endonuclease catalytic subunit): Fanconi anemia (ORPHA:84, occasional)
- XRCC2 (X-ray repair cross complementing 2): Fanconi anemia (ORPHA:84, occasional)
- RFWD3 (ring finger and WD repeat domain 3): Fanconi anemia (ORPHA:84, occasional)
- FANCA (FA complementation group A): Fanconi anemia (ORPHA:84, occasional)
- BRCA1 (BRCA1 DNA repair associated): Fanconi anemia (ORPHA:84, occasional)

Phenotype: Aplasia/Hypoplasia of fingers
Small/hypoplastic or absent/aplastic fingers.
Identifier: HP:0006265
Synonyms: Absent/small fingers; Absent/underdeveloped fingers
Parent terms: is a Abnormal finger morphology; is a Aplasia/hypoplasia involving bones of the hand
Child terms with annotated genes: Proportionate shortening of all digits (2); Aplasia/Hypoplasia of the 5th finger (71); Aplasia/Hypoplasia of the 2nd finger (21); Aplasia/Hypoplasia of the 4th finger (7); Aplasia/Hypoplasia of the 3rd finger (9); Finger aplasia (103); Short finger (341); Aplasia/Hypoplasia of the thumb (156); Small finger (2)
